Structure: adult olfactory receptor neuron Or59c
Species: Drosophila melanogaster
Database: Alliance of Genome Resources curated wild-type expression
Description: Adult olfactory receptor neuron (ORN) that expresses Or59c (Benton et al., 2025). Its dendrite transduces signals from maxillary palp basiconic sensillum pb3 and it responds to butyl 3-hydroxybutyrate (Benton et al., 2025). Its axon innervates glomerulus VM7v, bilaterally (Benton et al., 2025). It develops from an Nab precursor (Benton et al., 2025). There are approximately 13-20 of these cells on each side in females and around 30 in males (Grabe et al., 2016; Benton et al., 2025).
Identifier: FBbt:00067007
Synonyms: adult ORN Or59c; olfactory receptor neuron Or59c; ORN (Or59c); ORN pb3A; ORN_VM7v
Parent terms: is a adult antennal olfactory receptor neuron; is a maxillary palp olfactory receptor neuron; is a bilateral antennal lobe receptor neuron

Genes expressed here (2):
- Or59c (Odorant receptor 59c): (adult stage, RNA in situ) PMID:20371823; (adult stage, RNA in situ) PMID:16139208; 3 more
- pdm3 (pou domain motif 3): (adult stage, immunohistochemistry) PMID:18614681
